Disease: progressive microcephaly-seizures-cortical blindness-developmental delay syndrome
Species: Homo sapiens
Database: GenCC gene-disease validity submissions
Identifier: MONDO:0014714

Genes (1):
- DIAPH1 (diaphanous related formin 1): definitive (autosomal recessive, ClinGen) PMID:17595162 PMID:24781755; strong (autosomal recessive, Labcorp Genetics (formerly Invitae)) PMID:976563 PMID:24781755; supportive (autosomal recessive, Orphanet) PMID:2643574 PMID:24781755; strong (autosomal recessive, PanelApp Australia) PMID:24781755 PMID:26463574
